Gene set: ZNF121
Species: Homo sapiens
Database: Enrichr library BioPlex 2017
Set type: proteins that physically interact with the named protein or belong to its complex
Resource: http://bioplex.hms.harvard.edu/

Genes (11):
CDX1, NOP53, RBM4, RPS14, RPSA, ZBTB48, ZNF169, ZNF2, ZNF286A, ZNF324B, ZNF512
